Organism: Homo sapiens
Source: Enrichr library Rare Diseases AutoRIF ARCHS4 Predictions
Set type: genes associated with a disease
Resource: https://amp.pharm.mssm.edu/geneshot/

Genes (200):
SERPINC1, HP, SEPHS2, INTS1, OSGIN1, USP19, ABCD1, GJB1, ANG, ATRN, MINK1, BAG6, PCYT2, MGAT4B, F5, TAOK2, KNG1, F7, EPHX1, APOC4-APOC2, CERS2, POR, SURF4, GLTPD2, MAT1A,
SLC39A14, FURIN, C3, ASGR1, SDF4, TNS3, LRP5, MGAT1, LSS, SERPINA5, ALDH4A1, CLUH, PROC, OGFR, GANAB, AKT1, ACSL1, SERPIND1, LONP1, PC, EPS8L2, ACSL4, APOA5, SEPTIN9, DNM2,
A2M, OGDH, TPCN1, SLC26A1, ITIH1, HGFAC, CFB, FLII, P4HB, MOGS, LASP1, ABCC2, SERPINA4, DPYS, RUSF1, TJP2, GAA, TM9SF4, KHNYN, HDLBP, PCK2, AGXT, TMBIM1, GPT, IL13RA1,
HNF4A, MLXIPL, SLC39A7, ERF, HYAL1, GCN1, SEC61A1, TBC1D9B, H6PD, GLYCTK, KIAA2013, ALB, VTN, ADH6, PAH, HPD, LRRC59, FGB, RAD23B, EIF4G1, SELENOP, RRBP1, ABCG8, PLG, NOP9,
ACSS2, SEC16B, C8A, PLXNB2, ITIH2, LAMP1, FTCD, SERPINF2, NR1I2, TGOLN2, SUPT6H, SLC25A10, CYP27A1, UPF1, ANO6, NOMO2, AKT1S1, F2, SLC22A1, G6PC1, SERPINA7, MST1, SERPINA11, FGL1, C4A,
SLC12A4, APH1A, SLC38A3, GLUD1, ITIH4, IGF2R, TMEM63B, ACSM5, KIF1C, RP5-966M1.6, HPN, ESRRA, GRINA, RAB35, ERGIC1, SERPINA1, AHSG, ASGR2, UGT2B7, ARHGEF10L, MAPKAPK2, APOC1, ASL, ORM2, NFE2L1,
SMG5, APOH, SLC4A2, BOK, HGD, RXRA, SLC2A2, HPR, NR1H4, NOMO1, ADIPOR2, TF, ORM1, ACADVL, AMBP, NUCB1, C5, ILRUN, AGT, PIEZO1, CLPTM1, NAGLU, ARHGEF11, F11, SEMA4G,
ITIH3, ORMDL3, ACO1, C2, CPB2, ISY1-RAB43, MBL2, C4B, ANAPC2, DLST, MST1P2, BLTP2, MYO1C, AGPAT3, TMEM127, FGA, ZDHHC5, INF2, LDHD, PCNX3, RETSAT, FGFR4, C8B, PRODH2, UGT2B10

Gene list: PEPCK 1 deficiency
